# SK-MEL-28

Organism: Homo sapiens
Source: Harmonizome dataset COSMIC Cell Line Gene CNV Profiles
Set type: cell line
Association: gene-cell line associations by copy number variation of gene across cell lines
Measurement: copy number variation by microarray

High copy number (59):
- LINC00698 (long independently transcribed non-coding RNA 698)
- THOC7 (THO complex subunit 7)
- C3orf49 (chromosome 3 open reading frame 49)
- SYNPR-AS1 (SYNPR antisense RNA 1)
- SNTN (sentan, cilia apical structure protein)
- SYNPR (synaptoporin)
- PRICKLE2 (prickle planar cell polarity protein 2)
- PSMD6-AS2 (PSMD6 antisense RNA 2)
- CADPS (calcium dependent secretion activator)
- PSMD6 (proteasome 26S subunit, non-ATPase 6)
- CEP15 (centrosomal protein 15)
- ATXN7 (ataxin 7)
- FEZF2 (FEZ family zinc finger 2)
- PRICKLE2-AS2 (PRICKLE2 antisense RNA 2)
- PRICKLE2-AS1 (PRICKLE2 antisense RNA 1)
- PRICKLE2-AS3 (PRICKLE2 antisense RNA 3)
- RYBP (RING1 and YY1 binding protein)
- LINC00870 (long independently transcribed non-coding RNA 870)
- ARL6IP5 (ARF like GTPase 6 interacting protein 5)
- LMOD3 (leiomodin 3)
- TMF1 (TATA element modulatory factor 1)
- EOGT (EGF domain specific O-linked N-acetylglucosamine transferase)
- TAFA4 (TAFA chemokine like family member 4)
- MIR3136 (microRNA 3136)
- UBA3 (ubiquitin like modifier activating enzyme 3)
- FRMD4B (FERM domain containing 4B)
- CTNNBL1 (catenin beta like 1)
- LOC100287792 (uncharacterized LOC100287792)
- SRC (SRC proto-oncogene, non-receptor tyrosine kinase)
- LINC00489 (long independently transcribed non-coding RNA 489)
- BLCAP (BLCAP apoptosis inducing factor)
- NNAT (neuronatin)
- CSE1L (chromosome segregation 1 like)
- ARFGEF2 (ARF guanine nucleotide exchange factor 2)
- PREX1 (phosphatidylinositol-3,4,5-trisphosphate dependent Rac exchange factor 1)
- DDX27 (DEAD-box helicase 27)
- SNORD12 (small nucleolar RNA, C/D box 12)
- ZNFX1 (zinc finger NFX1-type containing 1)
- STAU1 (staufen double-stranded RNA binding protein 1)
- SNORD12C (small nucleolar RNA, C/D box 12C)
- SNORD12B (small nucleolar RNA, C/D box 12B)
- ZFAS1 (ZNFX1 antisense RNA 1)
- ZFP64 (ZFP64 zinc finger protein)
- FHIT (fragile histidine triad diadenosine triphosphatase)
- PTPRG (protein tyrosine phosphatase receptor type G)
- PPP4R2 (protein phosphatase 4 regulatory subunit 2)
- EBLN2 (endogenous Bornavirus like nucleoprotein 2)
- ADAMTS9-AS2 (ADAMTS9 antisense RNA 2)
- PTPRG-AS1 (PTPRG antisense RNA 1)
- MIR548A2 (microRNA 548a-2)
- ADAMTS9 (ADAM metallopeptidase with thrombospondin type 1 motif 9)
- SHQ1 (SHQ1, H/ACA ribonucleoprotein assembly factor)
- EIF4E3 (eukaryotic translation initiation factor 4E family member 3)
- GPR27 (G protein-coupled receptor 27)
- PROK2 (prokineticin 2)
- MIR1284 (microRNA 1284)
- GXYLT2 (glucoside xylosyltransferase 2)
- FOXP1 (forkhead box P1)
- MITF (melanocyte inducing transcription factor)

Low copy number (3):
TMPRSS11E, UGT2B28, PDE4D
